Gene list: GOBP_MORPHOGENESIS_OF_EMBRYONIC_EPITHELIUM
Species: Homo sapiens
Database: MSigDB 2026.2.Hs, GO biological process
Description: morphogenesis of embryonic epithelium
Exact source: GO:0016331

Members (61):
- TGFB2 (transforming growth factor beta 2)
- IFT122 (intraflagellar transport 122)
- PTCH1 (patched 1)
- IRX1 (iroquois homeobox 1)
- FGFR2 (fibroblast growth factor receptor 2)
- GRHL2 (grainyhead like transcription factor 2)
- PAX8 (paired box 8)
- IRX2 (iroquois homeobox 2)
- WNT7B (Wnt family member 7B)
- BCL10 (BCL10 immune signaling adaptor)
- SLC39A12 (solute carrier family 39 member 12)
- FOLR1 (folate receptor alpha)
- KDM2B (lysine demethylase 2B)
- DLC1 (DLC1 Rho GTPase activating protein)
- VASP (vasodilator stimulated phosphoprotein)
- CELSR1 (cadherin EGF LAG seven-pass G-type receptor 1)
- DEAF1 (DEAF1 transcription factor)
- TRAF6 (TNF receptor associated factor 6)
- FUZ (fuzzy planar cell polarity protein)
- PAX2 (paired box 2)
- TSC2 (TSC complex subunit 2)
- BMP7 (bone morphogenetic protein 7)
- WNT5A (Wnt family member 5A)
- KDF1 (keratinocyte differentiation factor 1)
- MTHFD1 (methylenetetrahydrofolate dehydrogenase, cyclohydrolase and formyltetrahydrofolate synthetase 1)
- LRP2 (LDL receptor related protein 2)
- MTHFD1L (methylenetetrahydrofolate dehydrogenase (NADP+ dependent) 1 like)
- GATA3 (GATA binding protein 3)
- PALS1 (protein associated with LIN7 1, MAGUK p55 family member)
- VANGL2 (VANGL planar cell polarity protein 2)
- HES5 (hes family bHLH transcription factor 5)
- GDNF (glial cell derived neurotrophic factor)
- SIX1 (SIX homeobox 1)
- SULF1 (sulfatase 1)
- MTHFR (methylenetetrahydrofolate reductase)
- TBX18 (T-box transcription factor 18)
- STIL (STIL centriolar assembly protein)
- GRHL3 (grainyhead like transcription factor 3)
- BBS4 (Bardet-Biedl syndrome 4)
- NOG (noggin)
- SOX11 (SRY-box transcription factor 11)
- PLXNB2 (plexin B2)
- SEMA4C (semaphorin 4C)
- PHACTR4 (phosphatase and actin regulator 4)
- IRX3 (iroquois homeobox 3)
- WNT16 (Wnt family member 16)
- COBL (cordon-bleu WH2 repeat protein)
- BMP5 (bone morphogenetic protein 5)
- TFAP2A (transcription factor AP-2 alpha)
- GREM1 (gremlin 1, DAN family BMP antagonist)
- SOX8 (SRY-box transcription factor 8)
- PRICKLE1 (prickle planar cell polarity protein 1)
- OSR1 (odd-skipped related transcription factor 1)
- SIX4 (SIX homeobox 4)
- SCRIB (scribble planar cell polarity protein)
- LMO4 (LIM domain only 4)
- SOX9 (SRY-box transcription factor 9)
- TGFB1 (transforming growth factor beta 1)
- RALA (RAS like proto-oncogene A)
- SKI (SKI proto-oncogene)
- DVL2 (dishevelled segment polarity protein 2)
